# phagocytosis, engulfment

Organism: Homo sapiens
Source: Harmonizome dataset GO Biological Process Annotations 2025
Set type: biological process
Association: gene-biological process associations from curated gene annotations
Measurement: association by literature curation

The internalization of bacteria, immune complexes and other particulate matter or of an apoptotic cell by phagocytosis, including the membrane and cytoskeletal processes required, which involves one of three mechanisms: zippering of pseudopods around a target via repeated receptor-ligand interactions, sinking of the target directly into plasma membrane of the phagocytosing cell, or induced uptake via an enhanced membrane ruffling of the phagocytosing cell similar to macropinocytosis. (Gene Ontology, GO_0006911)

Genes (28):
ADGRB1, AIF1, ARHGAP12, ARHGAP25, BIN2, CD36, CDC42, CLCN2, DOCK1, ELMO1, FCGR2B, GSN, GULP1, HAVCR1, ITGAM, ITGB2, MARCO, MEGF10, MSR1, MYH9, SH3BP1, THBS1, TIMD4, VAMP7, XKR4,
XKR6, XKR7, XKR8

Link: http://amigo.geneontology.org/amigo/term/GO:0006911
